# germinal vesicle

Organism: Homo sapiens
Source: miEAA, miRPathDB GO Cellular component mature

microRNAs (2):
- hsa-miR-155-5p
- hsa-miR-8076
